# mitochondrial outer membrane

Organism: Caenorhabditis elegans
Source: Gene Ontology annotations
Aspect: cellular component
Evidence codes: EXP inferred from experiment; IBA biological aspect of ancestor; IDA direct assay; IEA electronic annotation; ISS sequence or structural similarity

The outer, i.e. cytoplasm-facing, lipid bilayer of the mitochondrial envelope.

Genes annotated directly (21):
- fis-2 (FIS1-related protein fis-2): is active in, IBA | located in, ISS; IEA
- tomm-22 (Mitochondrial import receptor subunit TOM22 homolog): located in, IEA; ISS
- pdr-1 (E3 ubiquitin-protein ligase parkin;RBR-type E3 ubiquitin transferase;Ubiquitin-like domain-containing protein): located in, IDA PMID:25896323
- drp-1 (Dynamin-1-like protein drp-1): located in, EXP PMID:10619028; IEA
- fis-1 (FIS1-related protein fis-1): is active in, IBA | located in, IDA PMID:21248201; ISS; IEA
- lgg-1 (Protein lgg-1): located in, IDA PMID:25896323
- tomm-70 (Mitochondrial import receptor subunit tomm-70): is active in, IBA | located in, EXP PMID:23727266; IEA
- fndc-1 (FUN14 domain-containing protein fndc-1): is active in, IBA | located in, IEA
- fzo-1 (Transmembrane GTPase fzo-1): is active in, IBA | located in, IEA; ISS
- pgam-5 (Serine/threonine-protein phosphatase Pgam5, mitochondrial): located in, ISS; IEA
- sel-1 (S5 DRBM domain-containing protein): is active in, IDA PMID:41174002
- ced-9 (Apoptosis regulator ced-9): is active in, IBA | located in, IDA PMID:17703231
- mspn-1 (Mitochondrial sorting homolog): is active in, IBA | located in, IEA
- miro-1 (Mitochondrial Rho GTPase 1): is active in, IBA | located in, IEA; ISS
- kmo-1 (Kynurenine 3-monooxygenase): is active in, IBA | located in, ISS
- slc-25A46 (Solute carrier family 25 member 46): is active in, IBA | located in, IEA
- gop-3 (SAM50-like protein gop-3): located in, ISS; IEA
- vdac-1 (putative voltage-dependent anion-selective channel): is active in, IBA | located in, IEA; ISS
- dct-1 (NIP3 homolog): is active in, IBA | located in, IDA PMID:25896323; IEA
- tomm-40 (Mitochondrial import receptor subunit TOM40 homolog): located in, EXP PMID:21264209; IEA
- moma-1 (MICOS complex subunit MIC27): located in, IDA PMID:21248201; IEA

Genes annotated directly: located in, IEA (17):
- acl-3 (Tafazzin family protein)
- amx-2 (monoamine oxidase)
- F11C1.7 (Mitochondrial fission factor)
- F32B4.2 (Peroxisome biogenesis protein 3-2-like)
- F43E2.11 (Peptidylprolyl isomerase)
- F49E10.4 (Mitochondria-eating protein)
- K05C4.7 (Armadillo repeat-containing protein 1)
- mff-1 (Mitochondrial fission factor)
- mff-2 (Mitochondrial fission factor)
- miga-1 (MItoGuArdin homolog)
- mtch-1 (Mitochondrial carrier)
- mtx-1 (Metaxin-1 homolog)
- mtx-2 (Metaxin-2 homolog)
- pifk-1B (Phosphatidylinositol 4-kinase beta)
- spd-3 (Spindle defective protein 3)
- tomm-20 (Mitochondrial import receptor subunit TOM20 homolog)
- tomm-7 (Mitochondrial import receptor subunit TOM7 homolog)

Genes annotated directly: is active in, IBA (6):
vps-13D cisd-1 tspo-1 kmo-2 pde-2 vps-13A

Further genes annotated to more specific terms (3):
- hxk-1 (Phosphotransferase)
- hxk-2 (Phosphotransferase)
- hxk-3 (Phosphotransferase)

Identifier: GO:0005741
Synonyms: mitochondrion outer membrane; outer mitochondrial membrane; outer mitochondrion membrane
Parent terms: is a mitochondrial membrane; is a organelle outer membrane
Child terms with annotated genes: cytoplasmic side of mitochondrial outer membrane (3); outer mitochondrial membrane protein complex (8)
